Organism: Homo sapiens
Source: DGIdb

Targets (7):
- ABCC8 (ATP binding cassette subfamily C member 8): blocker; ChEMBL, TTD
- KCNJ11 (potassium inwardly rectifying channel subfamily J member 11): blocker, inhibitor; ChEMBL, GuideToPharmacology
- ABCC9 (ATP binding cassette subfamily C member 9): TTD
- KCNJ8 (potassium inwardly rectifying channel subfamily J member 8): inhibitor; GuideToPharmacology
- KCNJ1 (potassium inwardly rectifying channel subfamily J member 1): TEND, TdgClinicalTrial
- G6PD (glucose-6-phosphate dehydrogenase): FDA, PharmGKB
- CYP2C19 (cytochrome P450 family 2 subfamily C member 19): PharmGKB

Compound: TOLBUTAMIDE
